GOCC_CENTRIOLE
Mus musculus, MSigDB 2026.2.Mm, GO cellular component

centriole

Exact source: GO:0005814

Members (197):
1700009N14Rik, 2700049A03Rik, Actr1a, Agbl2, Agbl3, Agbl4, Ahi1, Akna, Alms1, Arl2, Armc9, Atoh7, Atp5f1d, Atp5pf, Atxn10, Aurka, Bbs4, Bbs9, Bccip, Birc5, Bnip2, C2cd3, Capg, Cby1, Ccdc120,
Ccdc146, Ccdc15, Ccdc57, Ccdc68, Ccdc78, Ccdc88a, Ccdc91, Ccdc92, Cchcr1, Ccnf, Ccp110, Ccsap, Cdkl1, Cep104, Cep112, Cep120, Cep128, Cep131, Cep135, Cep152, Cep162, Cep164, Cep170, Cep19, Cep192,
Cep20, Cep250, Cep290, Cep295, Cep295nl, Cep350, Cep41, Cep43, Cep44, Cep55, Cep63, Cep76, Cep78, Cep83, Cep85, Cep89, Cep97, Cetn1, Cetn2, Cetn3, Cetn4, Cfap20, Cfap221, Cibar1, Cibar2,
Cntln, Cntrl, Cntrob, Cpap, Cplane2, Cptp, Crocc, Crocc2, D7Ertd443e, Dctn1, Diablo, Dnah9, Dnm2, Dync2i2, Dzip1, Dzip1l, Enkd1, Fam161a, Fbf1, Fbxw8, Ftcd, Gle1, Hap1, Herc2, Hspa1a,
Hspa1b, Htt, Hyls1, Ift140, Ift20, Ift43, Ift52, Ift81, Ift88, Intu, Kif24, Kif2a, Kif3a, Lca5, Lrrc45, Lrrcc1, Magi2, Mapk15, Mdm1, Micall1, Mks1, Mns1, Mphosph9, Nedd1, Neurl4,
Nin, Nphp4, Nubp1, Nubp2, Odad3, Odf2, Odf2l, Ofd1, Park7, Parp3, Pcm1, Pcnt, Pla2g3, Plk1, Plk2, Plk4, Poc1a, Poc1b, Poc5, Ppp1ca, Ppp1r35, Prkcz, Psma4, Psma6, Ptprk,
Rab11a, Rab34, Rab8a, Rabl2, Ran, Rangap1, Rap1gap2, Rasl2-9, Rbm5, Rilpl1, Rock1, Rp2, Rttn, Sass6, Saxo1, Saxo2, Sclt1, Sdccag8, Sfi1, Sirt2, Smo, Spef2, Spice1, Ssna1, Stard9,
Stat4, Stil, Sugt1, Tedc1, Tedc2, Tekt2, Top2a, Topors, Tsga10, Tsks, Tssk2, Ttbk2, Ttc8, Ttll6, Tubd1, Tubg1, Tubgcp3, Vps37a, Washc1, Wdr11, Wdr62, Wdr90
